Sharp Headache
Homo sapiens, DisGeNET, curated associations

UMLS: C0751190
Class: Sign or Symptom

Associated genes (5):
- CSF3 (colony stimulating factor 3): score 0.30; CTD; 1 papers
- GNRH1 (gonadotropin releasing hormone 1): score 0.30; CTD; 1 papers
- IFNA2 (interferon alpha 2): score 0.30; CTD; 1 papers
- IL6 (interleukin 6): score 0.30; CTD; 1 papers
- OXT (oxytocin/neurophysin I prepropeptide): score 0.30; CTD; 1 papers
